Organism: Mus musculus
Source: Gene Ontology annotations
Aspect: biological process
Evidence codes: IEA electronic annotation; ISO sequence orthology

Genes annotated directly (1):
- Lcn2 (lipocalin 2): involved in, ISO; IEA

Genes annotated directly: involved in, IEA (5):
Alad, Alas1, Cyp1a1, Htra2, Star

GO term: response to herbicide
Any process that results in a change in state or activity of a cell or an organism (in terms of movement, secretion, enzyme production, gene expression, etc.) as a result of a herbicide stimulus. Herbicides are chemicals used to kill or control the growth of plants.
Identifier: GO:0009635
Parent terms: is a response to stress; is a response to toxic substance
